# L-methionine (S)-S-oxide reductase activity

Organism: Dictyostelium discoideum
Source: Gene Ontology annotations
Aspect: molecular function
Evidence codes: IBA biological aspect of ancestor; IEA electronic annotation

Catalysis of the reaction: [thioredoxin]-disulfide + L-methionine + H2O = L-methionine (S)-S-oxide + [thioredoxin]-dithiol.

Genes annotated directly (1):
- DDB_G0276579 (hypothetical protein): enables, IBA; IEA

Identifier: GO:0033744
Synonyms: methionine-S-oxide reductase activity
Parent terms: is a oxidoreductase activity, acting on a sulfur group of donors, disulfide as acceptor
